# SYNPO

Organism: Homo sapiens
Source: miEAA, miRTarBase mature

microRNAs (17):
- hsa-miR-10a-5p
- hsa-miR-10b-5p
- hsa-miR-1298-5p
- hsa-miR-130b-5p
- hsa-miR-330-3p
- hsa-miR-339-5p
- hsa-miR-3620-3p
- hsa-miR-4311
- hsa-miR-4433a-5p
- hsa-miR-4433b-5p
- hsa-miR-4693-3p
- hsa-miR-574-5p
- hsa-miR-6748-3p
- hsa-miR-6818-5p
- hsa-miR-6835-3p
- hsa-miR-6867-5p
- hsa-miR-6871-3p
